GO term: eye morphogenesis
Species: Homo sapiens
Database: Gene Ontology annotations
Description: The process in which the anatomical structures of the eye are generated and organized.
Identifier: GO:0048592
Parent terms: is a sensory organ morphogenesis; part of eye development
Child terms with annotated genes: eye photoreceptor cell differentiation (26); embryonic eye morphogenesis (25); post-embryonic eye morphogenesis (3); camera-type eye morphogenesis (73)
Aspect: biological process
Evidence codes: IEA electronic annotation; IMP mutant phenotype

Genes annotated directly (4):
- COL5A2 (collagen type V alpha 2 chain): involved in, IMP PMID:16431952
- COL5A1 (collagen type V alpha 1 chain): involved in, IMP PMID:16431952
- STAU2 (staufen double-stranded RNA binding protein 2): involved in, IEA
- NIPBL (NIPBL cohesin loading factor): involved in, IMP PMID:8291537

Further genes annotated to more specific terms (91):
TFAP2B, MFAP5, SOX12, SDK1, ATF4, DSCAM, HIPK2, BBS4, ATP8A2, THY1, WNT9A, FZD5, FOXF2, PHACTR4, TWIST1, WNT2B, SDK2, TOPORS, RARG, EPHA2, FOXE3, WNT5A, SIX3, PPP2R3A, TDRD7,
EFNA5, NKD1, TBX2, STAT3, FOXN4, RDH13, NF1, LHX1, TSPAN12, RORB, CRB1, NRL, LCTL, VEGFA, PTPRM, ABI2, PAX6, IFT122, CRB2, TH, WNT16, LRP5, SKI, HIPK1, SOX4,
PITX2, PAX2, WNT2, PTF1A, ALDH1A3, STRA6, TENM3, FBN1, RBP4, PITX3, MFSD2A, RP1, SOX8, PROX1, C12orf57, MEGF11, ZHX2, FBN2, EFEMP1, DZANK1, TFAP2A, PROM1, TULP1, SOX11, FOXL2,
OLFM3, DLL1, PROX2, SAMD7, KDM2B, MYO7A, AGTPBP1, SAMD11, CEP290, CALB1, SOX9, RPGR, MFAP2, SHROOM2, RS1, TSKU
